Organism: Caenorhabditis elegans
Source: WormBase phenotype annotations

Genes whose perturbation gives this phenotype (24):
- rsp-2 (putative splicing factor, arginine/serine-rich 2): (RNAi) WBPaper00004261
- R11.t3 (tRNA-Tyr): (RNAi) WBPaper00036429
- E02H1.1 (putative dimethyladenosine transferase): (RNAi) WBPaper00036429
- gtf-2H1 (BSD domain-containing protein): (RNAi) WBPaper00036429
- eri-1 (3'-5' exonuclease eri-1): (allele) WBPaper00035246
- grl-17 (Ground-like domain-containing protein): (RNAi) WBPaper00036429
- spe-5 (V-type proton ATPase subunit B 2): (allele) WBPaper00040819
- F26E4.7 (FAS1 domain-containing protein): (RNAi) WBPaper00036429
- gasr-8 (uncharacterized protein): (RNAi) WBPaper00036429
- rrf-3 (RNA-directed RNA polymerase): (allele) WBPaper00035246
- such-1 (Suppressor of spindle checkpoint defect 1): (allele) WBPaper00037650
- gpx-1 (Glutathione peroxidase 1): (RNAi) WBPaper00036429
- nath-10 (RNA cytidine acetyltransferase): (RNAi) WBPaper00036429
- let-716 (rRNA biogenesis protein RRP5): (RNAi) WBPaper00036429
- C47E8.t1 (tRNA-Tyr): (RNAi) WBPaper00036429
- mff-2 (Mitochondrial fission factor): (RNAi) WBPaper00036429
- wdr-12 (Ribosome biogenesis protein WDR12 homolog): (RNAi) WBPaper00036429
- R11.t2 (tRNA-Tyr): (RNAi) WBPaper00036429
- C18D4.t1 (tRNA-Tyr): (RNAi) WBPaper00036429
- mib-1 (RING-type domain-containing protein): (allele) WBPaper00000495
- fer-1 (C2 domain-containing protein;Sperm vesicle fusion protein fer-1): (allele) WBPaper00000495
- toe-1 (HEAT repeat-containing protein 1 homolog): (RNAi) WBPaper00036429
- C47E8.11 (uncharacterized protein): (RNAi) WBPaper00036429
- rsp-1 (putative splicing factor, arginine/serine-rich 1): (RNAi) WBPaper00004261

Further genes annotated to more specific terms (16):
- unc-23 (BAG domain-containing protein)
- unc-60 (Actin-depolymerizing factor 2)
- cgh-1 (ATP-dependent RNA helicase cgh-1)
- unc-90
- unc-89 (Muscle M-line assembly protein unc-89)
- unc-82 (Protein kinase domain-containing protein)
- inpp-5K (Inositol polyphosphate 5-phosphatase)
- unc-45 (UNC-45/Cro1/She4 central domain-containing protein)
- F43G9.15 (ncRNA)
- elt-1 (GATA-type domain-containing protein;Transcription factor elt-1)
- unc-22 (Twitchin;non-specific serine/threonine protein kinase)
- unc-87 (Protein unc-87)
- unc-52 (Basement membrane proteoglycan;Basement membrane-specific heparan sulfate proteoglycan core protein;Ig-like domain-containing protein)
- unc-15 (Paramyosin)
- unc-54 (Myosin-4)
- unc-78 (Actin-interacting protein 1)

Phenotype: sperm morphology variant
Any variation in the form, structure or composition of the mature male gamete, which merges with an oocyte to create a fertilized embryo copared to control (Wormatlas).
Identifier: WBPhenotype:0000388
Parent terms: is a germ cell morphology variant
Child terms with annotated genes: sperm pseudopod variant (17)
